SGK2 (serum/glucocorticoid regulated kinase 2)
Homo sapiens, KEA3, PhosphoNetworks.rawKSI library

Content: substrates found on protein microarrays (PhosphoNetworks)

Substrates (43):
MTA1 NOC2L EIF4E2 ETS2 NUP107 FGR FOXP3 PRKACA XRCC4 SUMO2 EIF4A2 FOXN3 RIPK3 NUCLEOLIN GPBP1L1 SFMBT1 AURKC BMX MT-CO1 ZCCHC9 PDS5A UBE2L3 ZAP70 CHEK1 CSRP3
ANKRD1 NFATC4 TOX SOX9 PLK1 MBNL3 CD99L2 LIG1 MDFI TRIM24 RAG2 OTUD7B PRKD2 MAGEA12 CCNH PRKACB CKM PLCD4
